Gene set: SEM
Species: Homo sapiens
Database: Harmonizome dataset Achilles Cell Line Gene Essentiality Profiles
Set type: cell line
Association: gene-cell line associations by sensitivity of cell line to gene knockdown
Measurement: relative cell proliferation

Increased fitness (197):
TNFAIP8L2-SCNM1, ELP1, MRC2, SNAPIN, IL10RB, RASSF3, SLC39A10, TCF4, ZSCAN4, RB1CC1, AHR, DEFB1, ZNF143, ALYREF, UBE2F, ELAVL1, FOXK1, GABPB1, CPA1, HMGCS1, COPS5, ZBTB26, BAG2, FHIT, TNS1,
NEB, NDUFB6, CREG1, TAAR6, QKI, PTP4A2, OSR2, ZNF347, ZNF529, ADAMTS10, TEAD1, FAT2, ASF1B, DTX2, HOXC13, IRX6, KLF13, IRX5, PSMD8, GK2, ZNF576, NR3C2, ATP6V0D2, NRGN, CHD5,
HPCAL1, CUL3, HDAC10, AAK1, THBS3, PNPLA8, NCAPD2, ANP32E, KATNB1, KCNV1, PEX12, ZFYVE9, FLT1, GDF2, ZIC5, CAPN9, RAN, GNAL, ERVFRD-1, PPIA, SDR9C7, TRIM68, SLC12A6, ZNF793, RAD52,
DARS1, PRKG2, H2BC5, TBXT, KDM1A, PSMD4, MAP3K12, CPSF3, BRCA1, RARA, ZFP62, PLA2G4C, CHEK2P2, GRB2, SSB, P3H2, TRPM6, PDE3A, BTF3, PSMA8, RPE, HNRNPU, RPS12, HDGFL3, ZNF41,
ATP6V0A4, TBC1D8, CRY1, BUB1, DDX21, AHCTF1, UCHL3, UBE2G1, DHRS4L2, DHRS4L1, NONO, ABO, ZNF621, ZNF423, VPS29, COX6A1, EVX1, TSC22D2, CWF19L1, LIG1, HPR, OGT, EMP2, ANKRD29, ALG1L2,
ZNF250, DDX18, H2AJ, HECW2, ZNF813, TOMM40, SLC26A3, EIF2AK3, GPAT4, NACA4P, CAPSL, CBLB, HSP90B1, TAAR2, PSAT1, H2AC12, CFLAR, PLD6, SLC2A9, H2AC7, PHF23, CCNI, PRSS55, ZNF101, C8G,
PIAS3, ACTR2, SUOX, CNKSR2, RPS3A, TPTE, H2AC4, CRK, ZNF207, RAB7A, HMOX2, CDC5L, TPSG1, NR1H2, PHKG2, SPRYD7, KRTAP23-1, LANCL1, OIP5, GRM6, NUCLEOLIN, TNKS, ABCB1, NDUFB4, BNC2,
MAD2L1, ZBTB16, GLYR1, EIF4E, H2AC16, ZNF329, TXNRD1, LARGE1, SMAD5, PNLIP, SF3B3, OCRL, ZNF37A, ZNF160, KIF1C, TNFSF11, BTF3L4, USP7, CDK4, SNRPD1, SSX6P, TMOD1

Decreased fitness (172):
INPP5F, PARP14, IP6K3, SLC35E2B, APBB1, MMP15, PLCB4, GNPTAB, CD302, TECTA, PRR15L, RAP2C, LY75-CD302, SPINK1, AFF1, PRDM1, HYAL1, NHLH2, NUAK1, DRD2, FLT3, PKMYT1, ZNF672, MXD4, ARG2,
HLA-DQA1, AJAP1, SACS, RASGRP2, KRT17, ADCYAP1R1, PIN1P1, ANXA1, RAB15, METTL14, OGG1, ITGA6, PEDS1, RNASE6, PC, CARM1, FZD4, DSG1, DIAPH2, CYP51A1, ACOT12, KCNJ11, ABCD2, SLC1A5, ACP6,
PARP10, CHI3L1, GLT8D1, MYL4, CPA6, PLPP2, ADRB3, SELE, GUSBP4, ANK1, GUSBP1, ELAVL2, CNTFR, SLC12A2, CHN2, SIRT3, A2ML1, KRT6A, AUP1, PSIP1, DCN, GPR119, ORM2, RLF, HNRNPH3,
WNT9B, RCN2, AOC2, GBA2, EBF1, SMPDL3B, MTMR14, IKZF4, KCNE1, OPN1LW, FBLN1, TRPC3, TRIM60, USP34, STK17A, FURIN, MMP13, CTSB, TRAIP, TBC1D8B, IRF4, DDX41, ZNF573, TRIM23, ARAP3,
GJA1, OR6B3, GMPR, NGB, ZFP91-CNTF, BMPR1A, H4C16, OR7G2, RLIM, ZNF692, PIGK, BCL2L11, RAPSN, LILRA3, UGT2A1, NRF1, ADAMTSL4, RASGEF1C, SEC22C, TGFBR3, YWHAZ, RRAGB, JUP, PRG2, CX3CR1,
VTI1A, PRDX6, RYK, UVRAG, LMO4, SAR1B, CISH, PFN4, PCSK4, FCRLA, CACNG4, NRIP3, PIK3R1, TMPRSS13, CHST12, STX1B, ATP6V0E2, MEF2A, HNRNPR, CHRNG, AMDHD1, TMEM94, MICU1, IFNA5, STAT5A,
IL12RB1, XBP1, PLPPR2, BTK, CTCF, STX19, IFNA2, PPP1R3F, RWDD2A, HHAT, EVPL, ZNF227, SIRT2, PRSS36, SLC19A3, AHCY, H4C5, WHR1, PDCD1, TIMP3, SRM, MYO18A
